vitelliform macular dystrophy
Saccharomyces cerevisiae S288C, Alliance of Genome Resources disease annotations

A macular degeneration that it is characterized by the disruption of cells in a small area near the center of the retina, the macula and may cause progressive vision loss.

Identifier: DOID:0050661
Synonyms: juvenile-onset vitelliform macular dystrophy; vitelliform dystrophy; vitelliform macular dystrophies
Parent terms: is a macular degeneration; is a Hereditary Eye Diseases
Evidence codes: IEA electronic annotation

Associated genes (1):
- NMA111 (Nma111p): implicated via orthology, IEA based on HTRA1 (Hsa)
